Organism: Homo sapiens
Source: ChEA3 tissue library, lung
Content: genes co-expressed with the factor in samples of this tissue

Co-expressed genes (300):
GUCY1B1, ARHGAP6, FAXDC2, LEPROT, MTFR1L, CAVIN2, JAM3, NEXN, GUCY1A1, TAL1, SNAP23, LIMS1, MTURN, TSPAN18, SELP, AKAP19, ZNF271P, GNG11, RGS18, CXCR2P1, P2RY12, DYTN, SH3BGRL, STMP1, KIF28P,
EHD3, PTGS1, DAPP1, RP11-1180F24.1, MLH3, ESAM, GFI1B, GNAZ, HEMGN, TRIM13, MINDY1, MPIG6B, HACD4, BEND2, SPARC, ENKUR, RP3-370M22.8, AC007906.1, CRBN, PIP4P2, MAP3K7CL, GASK1A, CMTM5, PVALB, FRMD3,
ARHGAP18, PLA2G12A, SEPTIN4, RGS6, PPBPP2, EFHC2, PF4, MED12L, RP11-578F21.9, MYZAP, GLYATL1P1, CPNE5, CFAP161, PRKAR2B, SBSPON, ACRBP, SNCA, GP1BA, GLYATL1P2, ILK, ALOX12, TUBB1, NFE2, AP000705.8, SRSF6,
SLC18A2, MAX, VEPH1, DNM3, RGS10, CLEC1B, TMEM91, PARVB, RRM2P3, ITGA2B, GATA1, MSRB3, MYLK, P2RX1, PCP2, CA2, CCT6A3P, STON2, BANK1, RUFY1, ATL1, SH3BGRL2, GP6, HBQ1, ANKRD55,
SLFN14, SLC24A3, TRIM58, SMIM5, RYR2, AVPR1A, METTL21EP, CABP5, PRKG1, DDX11L1, MOB1B, WHAMMP2, PTP4A2P2, MORC1, CTDSPL, RSU1, INKA1, DDX11L2, TREML1, NAT8B, GRAP2, DDX11L9, ITGB3, DAB2, CCDC175,
TLK1, CDH20, DDX11L16, TRAPPC2, HTR2A, TNNC2, RP11-142C4.5, LIPC, XK, MARCHF2, RAB11A, MPL, TMEM40, AGBL5, MFAP3L, LOXL3, OST4, GP5, RSPH14, MEF2C, SCGB1C2, COL24A1, LOXHD1, GPR55, LYPLAL1,
LAMP5, CEP162, PPBP, SCGB1C1, PCYT1B, ABLIM3, LY6G6F, RUNX1T1, GET1, EMC3, TM6SF1, MYCT1, RAB4A, GCSAML, PCNP, PXT1, TUBA8, RAB37, NDUFA5, GRB14, NT5C3A, SMIM3, CETP, GGTA1P, ACSBG1,
AL356053.1, CALHM5, TCTA, NDUFAF4P3, TLR5, PF4V1, THEM5, RP11-142C4.4, TMEM140, SNN, XPNPEP1, MPP1, AQP10, MUSTN1, MFSD2B, PTCRA, LGALS12, SPX, MTHFD2L, H2AC6, MIR1199, UGT2B28, LGALSL, ARL15, GMPR,
ACCSL, RNF11, TRIM40, SVIP, CLU, GSTA6P, CNST, GIPC3, SLC9A9, NCOA4, TSPAN33, SEPTIN5, EGF, TRBV7-5, RP11-550F7.1, PLEKHA8P1, LY6G6E, NT5M, H2BC9, ZNF542P, PIP4K2A, GP9, ZNF438, XXBAC-BPG32J3.20, ANKDD1B,
GCOM1, TTC28, LYRM9, WASF3, CHRNA2, OR2B6, ADD3, MMD, LANCL3, SPDYC, GNG8, SLC40A1, GLYATL1, ZNF185, FKBP1B, RP11-632K20.7, LAMTOR1, NRGN, RAB30, RP11-179A10.2, CAMTA1, CCT6A2P, VN1R110P, THRB, ST3GAL3,
ZBTB34, TBXA2R, SLC8A3, LDLRAP1, OR2B2, PADI4, CPED1, RABGAP1L, TRPC2, ZMYND12, TRAPPC3L, KCND3, AC006116.27, DDX11L10, PSTPIP2, PDZK1IP1, CD36, FO538757.2, DUSP22, TMCC2, LY6G5C, H1-6, ELOVL7, CDC14B, PRIMPOL,
CPQ, SH3TC2, TAOK3, H2BC21, PGRMC1, F13A1, CYB5R1, PGBD4P1, SEC14L5, ARMCX3, TPT1P4, SCLT1, RP11-798K23.5, SNRPN, SKAP2, NCBP2L, NMNAT3, KIF2A, TSPAN2, LY6G6D, ASS1P1, ZNF385D, SCFD2, RP11-231C18.3, JSRP1

Transcription factor: MEIS1 (Meis homeobox 1)
